Transcription factor: MSX1 (msh homeobox 1)
Species: Homo sapiens
Database: ChEA3 tissue library, endocrine glands
Content: genes co-expressed with the factor in samples of this tissue

Co-expressed genes (300):
LMOD3, ZNF345, CPEB1, OOEP, ARID5B, DPPA4, NHSL1, EMX2, SLC2A4, ZIC1, NEK8, HMGN1P14, GPR35, DNAJB5P1, DAW1, KCNH6, SINHCAFP3, ST8SIA1, CELF4, B3GAT2, HNF4A, RNF168, CNKSR2, ITPRIPL1, GDPGP1,
GBP1P1, ZNG1C, MOGAT3, PLD5, C19orf67, SETD9, PCDH9, RP11-44M6.3, RRN3P3, HS3ST3B1, GFOD1, MYOG, DLX6, ESRRB, EFNA5, IL1RAPL1, FILIP1, TRIM13, FZD7, PKD2L2, RP1-34L19.1, EEF1A1P31, DDX43, CYP2C19, UBTFL11,
TCL1B, RNF126P1, SYNPO2L, SLC3A1, AC026271.5, BTBD9, STK31, RPL14P1, TPH1, ZBTB8A, HEPACAM, RTL1, CDKL1, LIN52, AC113404.1, RP11-301M17.1, H4C15, CD47, DPPA3, TUBA5P, ZNF490, RASGEF1B, RP11-324H7.1, SPATA4, LYRM1,
NPM1P14, RP11-680E19.1, CTD-3105H18.16, NAP1L1P2, GPR85, RNF122, KCNJ2, SIM2, KLRK1, BMPR1B, DDX4, NCALD, CDC5L, LYPD4, NDUFS7, TAF12, SLC25A48, RP11-617J18.1, C12orf57, GMFB, ANKRD30BP2, LLNLF-187D8.1, MAFF, KLLN, APOOL,
RP11-111M22.2, MYADML, H4C16, PAX5, GRIN2A, ZNF273, ZNF566, GTF2H2C, RP11-113I24.1, ZNG1E, RAD54L2, RPL23AP15, RP11-43P5.1, AC000367.1, PDCD4, RBFOX3, BUB1B, SHLD2P1, AC091493.1, KNL1, UBE2N, RCL1, KAT7, ZNF302, SLC25A34,
CADM2, ALG14, MAEL, MARCHF6, SCN11A, WIPF3, DIS3L, NOG, CFAP251, PLA2G12AP1, RP11-462B18.1, BTBD7P1, YPEL1, PHACTR1, SYCP3, AURKB, FCGR2A, PCDHGA10, AC073055.2, PDGFA, ADRB2, CACNA1D, TEX11, KHDC3L, PRRG3,
RPL12P13, SPINK9, KLHL32, ANKRD18CP, SEPTIN12, ZNF688, RP11-381O7.3, FGF23, MS4A10, AC104389.2, FSD2, MTND4P6, BUB3P1, HTATSF1P1, GRM3, SETP5, EXOSC6, SP110, PABIR3, AC008686.1, GRIN3B, SENP5, SCYL3, ZNF26, RP3-499B10.3,
TEX101, CACNA1A, SCGB2A2, ANKRD1, BTN3A2, CDH19, USP8, SNHG33, CH507-42P11.1, TNFSF13B, UBAP2, FAM124A, KCNMB1, HIF3A, KCNJ3, PLEKHA3, RPSAP48, REC8, PPM1N, CEP41, RPS2P45, CDX1, RP11-350G24.2, KCNJ15, SSTR2,
SV2C, STK33P1, FABP5P11, SCAND3, LPAR4, AFMID, RP11-312J18.5, CEP83, AC069368.3, GPM6B, CPEB3, ASB15, CTD-2651B20.5, PRXL2C, MOCS3, KCNE4, AIPL1, SMIM31, TTL, USP49, MAST4, CCDC38, RHEBL1, ZNF578, CCAR1,
AL353898.1, BACH2, VRK3, TTC39C, ZC3HAV1, AC002429.5, MTHFD2P1, BCL10, RP11-38O23.4, GNL3, ACVR2B, CDH15, ADRB1, KLF17, PDZK1, TAF1D, AC006509.7, LIN28A, MLIP, ZNF546, EYA1, RPS6KA6, B3GALT1, GANC, AC005086.2,
PTGIR, RBM22P2, HSP90AA4P, SLITRK2, VENTX, FGF8, CFAP157, H2BC1, ATP5MK, ZYG11A, TFAP2C, FBXO27, SLC7A3, RP11-694O4.1, RBM46, PSG2, SLITRK4, PLAG1, TTPAL, RPGRIP1, ZMYND10, MARCKSL1P2, ARHGAP42P5, CHMP4B, PPP5D1P,
FASTKD4, TMPRSS12, MIXL1, DCP1A, DNAH3, RPS6KL1, SNHG32, RP13-492C18.2, NOP58, NMUR1, EMC3-AS1, RBM14-RBM4, BUB1, SLCO5A1, ATAD3C, MSI1, AGPAT5, ONECUT3, CLDN11, CCT6B, AKAP5, HES7, ARHGEF26, RPL21, SFI1
